Organism: Homo sapiens
Source: MSigDB 2026.2.Hs, KEGG legacy pathways

Members (31):
- PSPH (phosphoserine phosphatase)
- SHMT2 (serine hydroxymethyltransferase 2)
- GLYCTK (glycerate kinase)
- CBS (cystathionine beta-synthase)
- AGXT2 (alanine--glyoxylate aminotransferase 2)
- DMGDH (dimethylglycine dehydrogenase)
- GCAT (glycine C-acetyltransferase)
- SRR (serine racemase)
- ALAS1 (5'-aminolevulinate synthase 1)
- DLD (dihydrolipoamide dehydrogenase)
- PIPOX (pipecolic acid and sarcosine oxidase)
- GLDC (glycine decarboxylase)
- AGXT (alanine--glyoxylate aminotransferase)
- GAMT (guanidinoacetate N-methyltransferase)
- AOC2 (amine oxidase copper containing 2)
- DAO (D-amino acid oxidase)
- MAOA (monoamine oxidase A)
- BHMT (betaine--homocysteine S-methyltransferase)
- AOC3 (amine oxidase copper containing 3)
- GATM (glycine amidinotransferase)
- MAOB (monoamine oxidase B)
- CHDH (choline dehydrogenase)
- PSAT1 (phosphoserine aminotransferase 1)
- ALAS2 (5'-aminolevulinate synthase 2)
- SARDH (sarcosine dehydrogenase)
- SHMT1 (serine hydroxymethyltransferase 1)
- CTH (cystathionine gamma-lyase)
- SDS (serine dehydratase)
- AMT (aminomethyltransferase)
- PHGDH (phosphoglycerate dehydrogenase)
- GNMT (glycine N-methyltransferase)

Set: KEGG_GLYCINE_SERINE_AND_THREONINE_METABOLISM
Glycine, serine and threonine metabolism. Serine is derived from 3-phospho-D-glycerate, an intermediate of glycolysis , and glycine is derived from serine. Threonine is an essential amino acid, which animals cannot synthesize. In bacteria and plants, threonine is derived from aspartate.
Exact source: hsa00260
